ZNF468 (zinc finger protein 468)
Homo sapiens, ChEA3 tissue library, colon

Content: genes co-expressed with the factor in samples of this tissue

Co-expressed genes (300):
ZNF28, ZNF845, ZNF737, PARP4P2, AMY1B, ZNF813, ZNF701, ZNF816-ZNF321P, RP11-382J24.2, HARBI1, AC093106.4, CTD-2245F17.3, AP000797.1, HADHAP1, RPS16P8, RP11-687F6.4, COX6B1P4, ZNF808, RPS4XP15, BTF3P13, CRIPTO, RPL23AP74, MARVELD2, GAPDHP27, ATP5F1CP1,
PIGB, RP11-69M1.3, AC093716.1, RPL3P3, RPL21P132, MESTP3, AC017035.2, RP11-264F23.1, RP11-378G13.2, GAPDHP25, RP11-190G13.4, RBBP4P1, RPL23AP61, GS1-21A4.2, RPL29P30, AC005480.1, ANKRD45, RPL23AP78, RP11-402J6.3, PTMAP1, AC079834.1, RPS10P16, ZNF253, IGHVII-20-3, PGGT1B,
UBA52P3, ZNF681, HNRNPA1P59, AL360294.1, RPL23AP16, PABPC1P11, RP11-296P7.4, AC006445.7, HNRNPA1P66, RPL21P28, RP11-337C18.4, RPL10P1, RP13-258O15.1, RP11-472I20.5, ZNF611, RPL21P8, CTD-2301A4.3, RPL23AP77, BCORP1, BP-21201H5.1, RP11-451J24.1, ZNF321P, GAPDHP38, AC115617.2, PPIAL4F,
PRR13P2, GAPDHP73, ZNF675, SNRPD2P1, ATP5MC2P1, MYL6P1, RPL21P6, RP11-112N23.1, RP5-988G15.1, RPL23AP30, RPL23AP18, TRHDE, RPS18P1, OR1AB1P, RPL12P1, RP11-134G8.6, SPATA31C1, KCNC2, ATP5PDP4, RP11-1396O13.2, GAPDHP39, RPL23AP58, RPL9P32, AC011742.3, RP11-438L7.3,
RP11-392P7.1, GLRA4, RP11-307P22.1, GAPDHP66, ATP5MGL, MYL12BP2, KIRREL3, ACSM3, RPL7P16, RPL3P12, RPL21P5, NME2P1, EEF1A1P42, FTH1P16, FTH1P12, RP11-490K7.1, RP5-1147A1.1, ZNF320, CH17-60O17.11, IGHVII-44-2D, ZNF525, RP11-23J18.1, RP11-179H18.5, TPI1P3, EIF4A1P4,
RP11-30K9.7, ZNF765, RP11-428G5.7, PHB1P4, HNRNPA1P38, B3GALT1, RP13-585F24.1, DHFR2, RPL7P41, ELOCP2, RP11-193H5.7, RPL7AP58, ACOT11, RP11-330L19.2, RP11-140L24.3, ZNF625, CCNB3P1, CELA2A, SLC25A6P2, PRSS3P1, RP11-552O4.2, RP11-529H20.3, RP3-469D22.1, RPL30P7, RPEL1,
AC005017.2, RP11-405L18.4, GAPDHP33, RPL36P16, SCRN3, LHX8, RP11-494K3.2, FTH1P4, H3P44, LRRC37A7P, AOX2P, RP4-764D2.1, RP1-228P16.7, RP11-3K16.1, RP11-44N17.1, CTD-2547L16.3, GAPDHP37, RPS20P14, ZNF816, RPL23AP35, TXNP6, RP11-177C12.4, ARHGEF38, RP11-713C19.2, TPH1,
RP4-612B18.1, RP11-79E3.1, RP11-350G24.2, SYCP1, RPS6P22, RP11-346C16.4, RP11-465N4.2, RP11-24H1.1, RPL17P2, RPL36AP21, TAB3, UEVLD, RP11-713H12.1, DPP3P2, RP1-232L24.4, GAPDHP65, ZNF552, RP11-471B18.1, RPS4XP21, CTC-505O3.1, RP11-391L3.5, EEF1DP1, MTCYBP16, RPL23AP57, RPL23AP6,
CFL1P7, TPT1P4, IGKV2D-18, RP11-113A11.1, RP5-1120P11.4, POTEG, RP11-163G10.2, RP11-339A7.1, RPL37P2, RP11-200A13.2, RSPRY1, PPIAP16, AC021016.7, EIF4A1P6, RPL5P32, RP11-254G11.1, TPI1P4, RP11-253E3.1, RPL7AP34, VWA5B1, RP11-632C17__A.1, MYL6P2, HLA-DPB2, RPL21P10, CTD-2063L20.1,
MYOZ3, RP11-6C10.1, CD24P4, AC009961.2, RPL7P54, RPL23AP28, H2AZP1, ST13P15, RP13-926M18.1, XRCC6P1, RPS27AP3, EIF4EP2, CTD-2515H24.1, COX6CP10, AC092798.2, FER1L5, IFITM9P, HNRNPA1P57, RPL23AP75, RPL23AP19, AMY1A, RPL5P27, RGR, HNRNPA1P20, MYL12BP3,
GAPDHP74, SLC22A11, AC087650.1, TTC39B, RP11-820K3.3, TXNP1, ACTG1P9, FTH1P8, KRT18P33, SDHDP2, NPM1P41, RPL13AP2, RP11-407P2.1, HMGN2P46, AP002381.2, RP11-216M21.9, KLB, FTLP3, RP11-157F20.1, RP11-9J18.1, CLIC1P1, INSL6, AC104634.3, RPL9P28, HSP90AA5P,
RP11-162A23.5, ACTBP8, DNAJA1P2, HSPD1P7, TUBAP2, VDAC3P1, RPL7P57, RD3, DNAJC16, SLC35A3, XRCC6P5, UBBP5, RP11-30K9.1, ELOBP1, SELENOWP1, RP11-615I16.1, RP11-26H16.1, RP11-75A9.1, RPL5P5, RPL3P8, RPL3P10, RP11-504P24.3, AC006449.1, AC006449.2, RPL5P10
